# mitochondrial tRNA 5'-end processing

Organism: Bos taurus
Source: Gene Ontology annotations
Aspect: biological process
Evidence codes: IBA biological aspect of ancestor; IEA electronic annotation; ISS sequence or structural similarity

The process in which the 5' end of a pre-tRNA molecule is converted to that of a mature tRNA in the mitochondrion.

Genes annotated directly (2):
- HSD17B10 (hydroxysteroid 17-beta dehydrogenase 10): involved in, IEA; ISS
- TRMT10C (tRNA methyltransferase 10C, mitochondrial RNase P subunit): involved in, ISS; IBA; IEA

Identifier: GO:0097745
Parent terms: is a mitochondrial RNA 5'-end processing; is a mitochondrial tRNA processing; is a tRNA 5'-end processing
